# small-subunit processome

Organism: Caenorhabditis elegans
Source: Gene Ontology annotations
Aspect: cellular component
Evidence codes: IBA biological aspect of ancestor; IEA electronic annotation; ISS sequence or structural similarity

A large ribonucleoprotein complex that is an early preribosomal complex. In S. cerevisiae, it has a size of 80S and consists of the 35S pre-rRNA, early-associating ribosomal proteins most of which are part of the small ribosomal subunit, the U3 snoRNA and associated proteins.

Genes annotated directly (7):
- F49D11.10 (WD_REPEATS_REGION domain-containing protein): part of, IEA
- nath-10 (RNA cytidine acetyltransferase): part of, ISS; IBA
- rps-13 (Small ribosomal subunit protein uS15): part of, ISS; IBA
- Y53C12B.1 (U3 small nucleolar RNA-associated protein 13 C-terminal domain-containing protein): part of, IEA
- Y61A9LA.10 (Bms1-type G domain-containing protein): part of, IBA; IEA
- ZK1127.5 (putative RNA 3'-terminal phosphate cyclase-like protein): part of, ISS; IBA
- ZK795.3 (Brix domain-containing protein ZK795.3): part of, IBA; IEA

Genes annotated directly: part of, IBA (25):
Y41C4A.9, wdr-46, Y54E5B.2, let-716, K05C4.5, snu-13, lpd-2, rps-7, krr-1, T02H6.1, Y75B8A.7, toe-1, nol-10, nol-6, dcaf-13, utp-20, T01B7.5, aatf-1, F13H8.2, fib-1, C48B6.2, emg-1, T20B12.3, B0280.9, F55F8.3

Genes annotated directly: part of, ISS (8):
E02H1.1, pno-1, rps-12, rps-14, rps-5, rps-6, rps-8, rps-9

Genes annotated directly: part of, IEA; IBA (8):
- utp-11 (putative U3 small nucleolar RNA-associated protein 11)
- nol-56 (Nucleolar protein 56)
- C34E10.10 (rRNA-processing protein UTP23 homolog)
- Y45F10D.7 (Small-subunit processome Utp21 domain-containing protein)
- nol-14 (Nucleolar protein 14)
- utp-14 (Small-subunit processome)
- nol-58 (Nop domain-containing protein)
- F30A10.9 (PIN domain-containing protein)

Identifier: GO:0032040
Synonyms: small subunit processome; SSU processome
Parent terms: is a preribosome; is a nuclear protein-containing complex; part of nucleolus
